Organism: Mus musculus
Source: miEAA, miRBase Seed family mature

microRNAs (6):
mmu-miR-30e-5p mmu-miR-30a-5p mmu-miR-30c-5p mmu-miR-384-5p mmu-miR-30b-5p mmu-miR-30d-5p

microRNA set: GUAAACA
